GO0009100 glycoprotein metabolic process
Mus musculus, miEAA, miRWalk GO mature

microRNAs (8):
- mmu-miR-149-5p
- mmu-miR-190a-5p
- mmu-miR-19b-3p
- mmu-miR-301b-3p
- mmu-miR-340-5p
- mmu-miR-362-5p
- mmu-miR-7b-5p
- mmu-miR-9-5p
